# galanin-activated signaling pathway

Organism: Rattus norvegicus
Source: Gene Ontology annotations
Aspect: biological process
Evidence codes: IBA biological aspect of ancestor; IEA electronic annotation; ISO sequence orthology

The series of molecular signals generated as a consequence of the peptide neurotransmitter galanin binding to a cell surface receptor.

Genes annotated directly (2):
- Galr2 (galanin receptor 2): involved in, IBA; IEA; ISO
- Galr3 (galanin receptor 3): involved in, IBA; ISO

Identifier: GO:0090663
Synonyms: galanin-activated signalling pathway
Parent terms: is a neuropeptide signaling pathway
